lung hemorrhage
Mus musculus (genes given as human orthologs), Harmonizome dataset MPO Gene-Phenotype Associations

bleeding within the paired lobed visceral organs of respiration in the pulmonary cavity of the thorax where aeration of the blood normally occurs (Mammalian Phenotype Ontology, MP_0001182)

Link: http://www.informatics.jax.org/searches/Phat.cgi?id=MP:0001182
Set type: phenotype
Association: gene-phenotype associations from phenotyping studies of knockout mice
Measurement: association by various assays depending on phenotype

Genes (44):
ABCA1, ABCA3, ADM, ALPL, AP3B1, ATOX1, CHD2, COL1A1, CRHR1, EPHA3, FBN1, FOXF1, GIT1, GPR4, GRIN1, HEG1, HOPX, HSPA5, HSPG2, INPP5D, LMF1, LPAR4, LPCAT1, LYZ, MAN1A2,
MMP10, MMUT, MRTFB, NFE2L2, NOS3, NTF3, NTRK3, PDGFA, PLAT, PRDX6, PSEN2, PTGER4, RELB, RSPO2, SLIT3, TGFB3, THBS1, TIMP1, WNT7B
